regulation of blood circulation
Canis lupus familiaris, Gene Ontology annotations

Any process that modulates the frequency, rate or extent of blood circulation.

Identifier: GO:1903522
Parent terms: is a regulation of system process
Regulates: regulates blood circulation
Child terms with annotated genes: regulation of heart contraction (80); regulation of vasoconstriction (31); negative regulation of blood circulation (6); positive regulation of blood circulation (13)
Aspect: biological process
Evidence codes: IEA electronic annotation

Genes annotated directly (1):
- NOS1 (nitric oxide synthase 1): involved in, IEA

Further genes annotated to more specific terms (107):
- A0A8I3NAA7
- A0A8I3P4I4
- A0A8I3PYI8
- ACE (angiotensin I converting enzyme)
- ACE2 (angiotensin converting enzyme 2)
- ADM (adrenomedullin)
- ADM2 (adrenomedullin 2)
- ADM5 (adrenomedullin 5 (putative))
- ADRA1A (adrenoceptor alpha 1A)
- ADRA1B (adrenoceptor alpha 1B)
- ADRA1D (adrenoceptor alpha 1D)
- ADRA2A (adrenoceptor alpha 2A)
- ADRA2B (adrenoceptor alpha 2B)
- ADRA2C (adrenoceptor alpha 2C)
- ADRB1 (adrenoceptor beta 1)
- ADRB2 (adrenoceptor beta 2)
- ADRB3 (adrenoceptor beta 3)
- AGT (angiotensinogen)
- AGTR1 (angiotensin II receptor type 1)
- ASPH (aspartate beta-hydroxylase)
- ATP1A2 (ATPase Na+/K+ transporting subunit alpha 2)
- ATP1B1 (ATPase Na+/K+ transporting subunit beta 1)
- ATP2A2 (ATPase sarcoplasmic/endoplasmic reticulum Ca2+ transporting 2)
- ATP2B4 (ATPase plasma membrane Ca2+ transporting 4)
- AVP (arginine vasopressin)
- AVPR1A (arginine vasopressin receptor 1A)
- AVPR1B (arginine vasopressin receptor 1B)
- AVPR2 (arginine vasopressin receptor 2)
- BMP10 (bone morphogenetic protein 10)
- BMPR2 (bone morphogenetic protein receptor type 2)
- CACNA1D (calcium voltage-gated channel subunit alpha1 D)
- CACNA2D1 (calcium voltage-gated channel auxiliary subunit alpha2delta 1)
- CACNB2 (calcium voltage-gated channel auxiliary subunit beta 2)
- CALHM5 (calcium homeostasis modulator family member 5)
- CASQ2 (calsequestrin 2)
- CAV1 (caveolin 1)
- CAV3 (caveolin 3)
- CHRM2 (cholinergic receptor muscarinic 2)
- CTNNA3 (catenin alpha 3)
- DLG1 (discs large MAGUK scaffold protein 1)
- DMPK (DM1 protein kinase)
- DOCK4 (dedicator of cytokinesis 4)
- DOCK5 (dedicator of cytokinesis 5)
- DSC2 (desmocollin 2)
- DSG2 (desmoglein 2)
- DSP (desmoplakin)
- EDN1 (endothelin 1)
- EDN2 (endothelin 2)
- EDN3 (endothelin 3)
- EDNRA (endothelin receptor type A)
- EDNRB (endothelin receptor type B)
- EHD3 (EH domain containing 3)
- F2R (coagulation factor II thrombin receptor)
- FGB (fibrinogen beta chain)
- FGG (fibrinogen gamma chain)
- FKBP1A (FKBP prolyl isomerase 1A)
- FKBP1B (FKBP prolyl isomerase 1B)
- GJA5 (gap junction protein alpha 5)
- GJC1 (gap junction protein gamma 1)
- GRK2 (G protein-coupled receptor kinase 2)
- GSK3A (glycogen synthase kinase 3 alpha)
- HCN4 (hyperpolarization activated cyclic nucleotide gated potassium channel 4)
- HRC (histidine rich calcium binding protein)
- HRH1 (histamine receptor H1)
- HRH2 (histamine receptor H2)
- HTR1A (5-hydroxytryptamine receptor 1A)
- ITGA4 (integrin subunit alpha 4)
- ITGA9 (integrin subunit alpha 9)
- KCNA5 (potassium voltage-gated channel subfamily A member 5)
- KCNE2 (potassium voltage-gated channel subfamily E regulatory subunit 2)
- KCNE3 (potassium voltage-gated channel subfamily E regulatory subunit 3)
- KCNE5 (potassium voltage-gated channel subfamily E regulatory subunit 5)
- KCNH2 (potassium voltage-gated channel subfamily H member 2)
- KCNH6 (potassium voltage-gated channel subfamily H member 6)
- KCNQ1 (potassium voltage-gated channel subfamily Q member 1)
- LOC119880472 (peptidyl-prolyl cis-trans isomerase FKBP1B)
- MYL2 (myosin light chain 2)
- MYL3 (myosin light chain 3)
- OXGR1 (oxoglutarate receptor 1)
- OXTR (oxytocin receptor)
- P2RX4 (purinergic receptor P2X 4)
- PKP2 (plakophilin 2)
- PLN (phospholamban)
- RGS2 (regulator of G protein signaling 2)
- RNF207 (ring finger protein 207)
- RNLS (renalase, FAD dependent amine oxidase)
- RYR2 (ryanodine receptor 2)
- S100A1 (S100 calcium binding protein A1)
- SCN10A (sodium voltage-gated channel alpha subunit 10)
- SCN1B (sodium voltage-gated channel beta subunit 1)
- SCN2B (sodium voltage-gated channel beta subunit 2)
- SCN3B (sodium voltage-gated channel beta subunit 3)
- SCN5A (sodium voltage-gated channel alpha subunit 5)
- SLC1A1 (solute carrier family 1 member 1)
- SLC8A1 (solute carrier family 8 member A1)
- SLC9A1 (solute carrier family 9 member A1)
- SMAD7 (SMAD family member 7)
- SNTA1 (syntrophin alpha 1)
- SRI (sorcin)
- STC1 (stanniocalcin 1)
- SVEP1 (sushi, von Willebrand factor type A, EGF and pentraxin domain containing 1)
- TBX2 (T-box transcription factor 2)
- TBXA2R (thromboxane A2 receptor)
- TGFB2 (transforming growth factor beta 2)
- TNNI3K (TNNI3 interacting kinase)
- TNNT2 (troponin T2, cardiac type)
- TRDN (triadin)
